serine hydrolase activity
Gallus gallus, Gene Ontology annotations

Catalysis of the hydrolysis of a substrate by a catalytic mechanism that involves a catalytic triad consisting of a serine nucleophile that is activated by a proton relay involving an acidic residue (e.g. aspartate or glutamate) and a basic residue (usually histidine).

Identifier: GO:0017171
Parent terms: is a hydrolase activity
Child terms with annotated genes: serine-type peptidase activity (130)
Aspect: molecular function
Evidence codes: IBA biological aspect of ancestor; IEA electronic annotation

Genes annotated directly (4):
- A0A8V0X5B8: enables, IEA
- AADAC (arylacetamide deacetylase): enables, IEA
- BPHL (biphenyl hydrolase like): enables, IBA; IEA
- NCEH1 (neutral cholesterol ester hydrolase 1): enables, IBA; IEA

Further genes annotated to more specific terms (130):
ENDOU, IMMP2L, SCPEP1, ACR, UBAC2, TMPRSS13, F9, PAMR1, CTSC, TMPRSS15, F12, MASP1, LOC107049069, NTL, PRSS23, PCSK1, GZMM, TPP1, PROC, HTRA3, CTSA, PARL, APEHL, RHBDL3, TMPRSS2,
HABP2, LOC121107389, A0A8V1API4, DPP9, GZMK, A0A8V0Y7Y2, TPP2, A0A8V0ZWW0, DPP8, DPP7, TMPRSS11F, A0A8V0ZU57, PRSS55, DPP10, CTRC, LOC101748744, PRCP, KLKB1, TMPRSS7, A0A8V0Z537, LOC121106429, RELN, A0A8V0ZXT9, CTRL, CFD,
LOC424748, CSMD3, LOC107054567, LOC768817, TMPRSS11D, LOC107051160, DPP6, PRRG3, ACRL, RHBDL1, LONP1, PLAU, CELA3B, LOC428593, LOC418421, C2, RHBDD1, DPP4, PLG, PLAT, C1R, PREPL, PCSK6, F7, PRSS2,
C1S, RHBDF1, PRSS12, PROZ, PRSS57, MBTPS1, TMPRSS5, MASP2, CELA1, LOC100858579, GDF2, A0A8V0XF68, LOC101750376, A0A8V0ZYE0, LOC121106428, TYSND1, TMPRSS9, IMMP1L, KLK7, HTRA1, SEC11C, APEH, CTSG, LONP2, Q90628,
ST14, TMPRSS6, HTRA2, TMPRSS3, TMPRSS4, CTSH, LOC121108149, CELA2A, FURIN, PRSS3, F2, A0A8V0ZTX9, SEC11A, F10, TMPRSS12, LOC121108718, LOC424109, PCSK9, PCSK5, CORIN, PCSK2, CFI, PRSS35, F3, FAP,
GZMA, PREP, OVCH2, PCSK7, PRRG4
